Gene list: transporters
Species: Homo sapiens
Database: Harmonizome dataset GeneRIF Biological Term Annotations
Set type: biological term
Association: gene-biological term associations from literature-supported statements describing functions of genes
Measurement: association by literature curation

Genes (185):
GSK3B, SLC44A2, SLCO1B1, CTNNB1, ABCA1, SLC39A8, ATF4, SLC23A1, CD36, TAAR1, SLC22A4, HNF1A, SLC35B2, NFE2L2, SLC29A4, SLC22A6, TPMT, ABCC3, STX1A, SLC6A3, SLC30A8, PRKN, ABCB4, NR1I2, HNF4A,
ABCB11, TRPM7, SLC22A12, LY96, ADORA2A, SLC1A1, GAL, SLC4A1, ADK, AHCYL1, SLC15A2, GRM5, SLC22A9, ABCB1, ATP2B4, SLC28A2, SLC35B3, SLC12A1, NR1H4, SCARB1, AQP9, SLC6A19, SLC7A11, HIF1A, TLR4,
ESR1, ABCC2, SLC29A1, RHCG, SLC22A8, CFTR, SNCA, SLC19A3, SLC16A4, NR1H3, SLC10A2, SLCO1B3, SLC43A1, SLC30A1, ABCC1, SLC7A2, SLC23A2, BRAF, STAT3, PRKCA, PTPRC, SLC12A3, KLRK1, SLC2A3, MYCN,
SLC44A1, SCAMP2, HNF1B, SLC30A5, SLC6A4, APOE, NR3C1, JAK3, SLC41A1, MUC4, SLC7A1, IGF1, NPC1L1, SLC3A2, SLC22A7, JAK2, SLC47A1, SLC39A6, SLCO2B1, ATP7B, SLC15A1, SLC5A2, ABCG2, DRD2, CD19,
TAP1, SLC16A2, FGF21, SLC22A11, SLC7A9, SLC39A14, SIRT1, SLC27A4, SLC1A2, TRPM6, SLC16A1, MAPK1, SLC19A2, HTR2A, ATP1A1, SLC16A10, SLC2A2, AR, SLC2A12, YRDC, ABCC5, SLC7A5, DRD1, SLC22A2, TAP2,
ABCC8, MIR130A, ADORA1, SLC22A5, MTOR, ABCB6, SLC1A3, RHBG, ABCG5, SLC7A6, SLCO1A2, SLC6A2, SLC29A2, SLC39A4, SLC25A29, EPAS1, MAPK14, SLC4A11, SLC39A3, ABCG1, SLC5A1, HTN3, SLC2A1, ABCA7, SLC26A3,
SLC31A1, RAB11A, ABCA3, SLC34A1, SLC22A3, MYO5B, FLVCR1, LGALS3, SLC8A1, ABCA2, SLC26A5, SLC34A2, CYP1A1, ARG1, SLC4A4, SLC39A1, FXYD1, SLC30A7, DRD3, SLC5A7, ABCG4, COMMD1, TOR1A, ABCA10, SLC22A1,
SLC39A10, SLC39A2, HTL, ABCG8, GRM3, ABCC4, SLC2A9, SLC2A4, DPYD, SLC38A4
